# MP:0000352 decreased cell proliferation

Organism: Mus musculus
Source: Enrichr library MGI Mammalian Phenotype 2017
Set type: genes associated with a phenotype

Genes (166):
A1cf Aatf Aebp1 Atf4 Atf6 Atmin Barx1 Birc6 Bmi1 Bmpr1b Bptf Brca1 Brd2 Brip1 C1qbp Ccnf Cd34 Cd74 Cdc20 CDK11A Cdkn1b Cebpb Cert1 Chek1 Cib1
Clpp Cops5 Coq7 Cspg4 Ctc1 Cux2 Ddr2 Dot1l E2f3 Ecsit Eloa Emg1 Enpp2 Ercc1 Eri1 Fblim1 Fen1 Fzr1 G3bp1 Gadd45gip1 Gclc Gipc1 Glrx Gmnn Gnb1
Gnl3 Gnpnat1 Gpx1 H2ax Hand1 Hells Hipk2 Htt Hus1 Igf2bp1 Rif1 Irs1 Itga11 Itgb1 Jun Kdm8 Kif14 Kif18a Kitl Klf6 Kmt2c Ksr1 Lats2 Lig4 Lims1
Lmnb1 Ltb4r1 Mad2l2 Map2k5 Mcm10 Mcm4 Mdc1 Mdm2 Mdm4 Med31 Metap2 Mmp13 Morf4l1 Ncoa3 Nrf1 Nkx2-5 Nkx3-2 Nlrp3 Nol3 Myc Nrp2 Pa2g4 Pak1ip1 Pak4 Parp1 Pax1
Pax3 Paxip1 Pdcd1 Pds5b Pik3c3 Pik3ca Plrg1 Polb Pot1a Prdx1 Prpf19 Psme3 Ptbp1 Pthlh Ptp4a2 Ptpn11 Pttg1 Pura Pxdn Rad50 Rad54l2 Raf1 Rapgef2 Rbx1 Rictor
Rnaseh2b Rnf7 Rpa1 Sall4 Serpinb5 Sirt6 Six1 Slc20a1 Slc26a2 Smad4 Ssbp3 Stag1 Sumo2 Suz12 Tert Tgif1 Tiam1 Tjp2 Tnrc6a Topbp1 TP63 Tpt1 Traip Trp53 Trp53bp1
Tsg101 Txnrd1 Ubc Ubr5 Utf1 Vhl Wnt6 Xbp1 Rad51 Xrcc6 Yy1 Zbtb17 Zbtb7c Zfp36l1 Zmiz1
